Gene set: HCC1428
Species: Homo sapiens
Database: Harmonizome dataset CCLE Cell Line Gene Expression Profiles
Description: disease: adenocarcinoma (mammary gland primary) (Cell Line Ontology, CLO_0003637)
Set type: cell line
Association: gene-cell line associations by differential expression of gene across cell lines
Measurement: gene expression by microarray

High expression (532):
TSPYL5, GREB1, NDP, IL20, SCYL2, FKBP4, TMEM64, MPP3, TMEM164, ESR1, PDCD4, WNK1, CPNE3, TTC39A, FRA10AC1, BAG3, CCDC170, BLOC1S3, KRT37, RHOB, PPP1R3D, KCNK5, NAGK, CNNM4, GID8,
ABCA12, GRIK1-AS2, KRT32, ABCC13, CST9, ARAF, NPNT, STXBP5L, CACNG4, VPS37C, GRHL2, ZMYND11, MAPKAPK2, BPNT2, TFAP2C, ZNF552, DCPH1, ZNF587, H2BC8, HSPB8, TOB1, BMP15, CABLES2, IFT25, UBL3,
ZNRF2, IL19, GATA5, LGI1, OTOR, FRS2, ETNK2, THRSP, ELF5, SCUBE2, ZNF367, SYCP2, ZBTB2, ABAT, H2BC21, OR52A1, LSM4, PRXL2A, NHERF1, RBIS, PRDM6, DEGS2, HSD17B10, ARFGEF1, FOXK2,
PLA2G2D, YWHAZ, STK3, WNT4, OR4N4, ARHGAP36, CCDC6, GSTCD, PLEKHF1, EFHD1, ITPK1, VCF1, KBTBD4, HIPK3, TSPAN15, IFT122, BLTP3B, MARK2, MPP7, NECAB1, PRLR, GSG1L, FAM13C, OSGIN2, NBN,
PIGX, KCTD6, EOLA2, PPP4C, RAB22A, CST11, ENDOD1, SMARCD2, CRY2, ZNF652, DEPDC4, SPOPL, TFF1, C1orf226, ELOVL2, PKP4, PGR, ZBTB40, GNB4, DIO1, STEEP1, ZNF41, CST9L, LARP4B, PRKAR1A,
IRX5, MAP6D1, SHOC2, RAP2C, AMFR, KCNJ14, ZDHHC22, RAB21, NXPH3, GRPR, STARD10, SPTSSB, LOC283887, CDK16, SLC25A48, ATP6V1B1, LOC727924, CYP4B1, NDUFB11, PLEKHF2, PHF20L1, SIAH2, MTCH2, OTUD6B, NR2C2AP,
SYAP1, ZNF615, UTP18, STUB1, NDUFAF6, DGKZ, NCOA2, GATAD2A, RABL3, LSM14A, PRPF6, CACNA1D, YTHDF1, SLC66A3, ATP6AP2, MAGEA8, FLJ39080, CKAP5, B3GALNT1, SUDS3, REEP5, LRRC1, NKAIN1, SKA2, EPHA8,
ERCC4, TDRD1, COX6C, SLC1A2, RNF181, PEF1, MAPT, ARF6, RHNO1, ZBTB7C-AS2, MGAT4A, KIAA1217, POLR2K, ANXA7, ZNF385B, GSE1, CDYL2, DSCC1, ACTR6, ATAD2, FYTTD1, EMC2, NDUFS3, PSENEN, H4C5,
LAPTM4B, MAPK9, SLC35D4, FAM110B, ANK3, LOC100506730, CIZ1, ARMC1, SUSD2, DPY19L4, VTCN1, SLC24A3, ARL1, H3C4, FAM178B, ACOT4, CTAG2, FAM177A1, CASQ2, RTF2, PHF2P1, ABCC5, MACIR, SLC35A2, EPN3,
SFTPD, RAB6A, IGSF5, FOXD2, C5orf58, MTERF2, DSCAM-AS1, STH, SLC9A7, SDHB, MEGF9, GRHL1, ARHGEF26, APOOL, TSR2, TRPS1, PARG, LOC100506497, MYRFL, RUFY2, FRMD8, UBXN2B, BCAP31, GTF2E1, TMEM229B,
TRIL, TBC1D9, PWWP3B, SLC5A6, MOCS2, NPY1R, MVB12A, VPS13B, FGFBP3, ZHX1, PARPBP, LSM14B, SPMAP2, RAD21-AS1, FBXO3, PLCE1, GNAS, AMZ1, TOM1L1, UBR5, ZFYVE21, SNORA72, TSPAN9, GGCT, TEX2,
OSR2, MS4A5, EMP2, ARFGAP2, TYW2, FOSB, ZNF350, ZNF257, EXOSC6, PTK2, DAGLA, ASB13, CFAP418, PGLYRP2, CLCA2, FAM238C, AR, PSMC3, SLC40A1, EIF4EBP2, CDK1, GDAP2, RBM24, CPTP, MED14,
SYT5, MYLIP, ABCD3, CCDC22, LONRF2, ATP13A2, MTHFSD, DCAF13, TMEM38B, CCNE2, COIL, RNF139, ANKRD6, EFNA3, ACSS3, SEPTIN4, AGO2, TMPRSS13, HSD17B1, YTHDF3, CATSPERG, CASP14, NOS1AP, ATMIN, ZBTB6,
GMNC, BBIP1, SOWAHA, STS, SEPTIN8, KIF5B, DVL3, DHTKD1, H2AC8, CIPC, LOC100131691, CALCR, SOX3, ADCY9, NTAQ1, RAB18, RAB40C, SLC10A3, SIDT1, NUCKS1, DLG5, SKP1, GLUL, CACNG1, FAM204A,
FAM9C, UTP23, C17orf58, STYX, BMPR1A, CYP2B7P, UHMK1, GTSF1, AP1AR, BRWD1-AS1, CES4A, EEIG2, ZNF304, MORC1, C5AR2, PPM1J, ADRM1, PHLPP2, IFT70A, ABCG1, PRELID3B, GRIP1, INSYN1, ADIPOR2, EEIG1,
NUDT4, AQP8, RAPGEFL1, NHLRC2, MRPS16, TPRN, ANKRD40, RBM11, CDH1, H4C8, DERL1, API5, LIN37, PARD6B, MAS1, CNPPD1, ZNRF1, ISOC1, PIK3R2, ZBTB10, FAM234B, GATA4, COX7B, ADIPOR1, ZNF213,
CLTC, MAPK3, CLIC3, ZNF765, SLC19A2, WASHC5, SYT12, FAM184B, ALDOA, RAB11FIP1, LAGE3, ZNF436, CA12, AKT1, DCAF10, RTN3, BRICD5, ABHD12B, ZNF681, NELFCD, RMND1, CDKN2A-AS1, ATP6V1C1, UBE2NL, CRNDE,
RAB2A, REEP1, NEBL, ARL6IP1, LINC02905, C2CD2, SLC22A5, KRT38, RB1CC1, DIDO1, GPR158, SEMA4C, ATP7B, DDX3X, SNX16, AKTIP, ABCC11, TRAV8-6, CYP4Z2P, GHR, MYBL1, ARL8A, GON7, TLK1, IRX3,
DIP2C, DSTN, RMDN1, BSPRY, LOC100134368, AAMP, CETN2, MALAT1, SLC6A12, ALKBH3, MON2, SMIM5, HPX, FAM209A, KDM4B, KIF16B, HK1, JPH1, SLC2A4RG, KLF8, SAR1A, POLR2G, MCM10, RNF103, LINC01148,
RBP2, MAGI3, KDM6A, SLC22A11, TK1, TSEN34, WWC3, FAM120A, TMPRSS3, CD34, BRWD1, CETN1, CXCL14, TASOR2, PGM5, PACS2, ASAP3, AZIN1, CYP26B1, UBE2N, LHFPL5, MMP16, PIP4K2C, PSMD8, GNA13,
EGR3, MSRB2, VCF2, CCL28, SFXN2, KIFBP, ERVK13-1, ACER3, GLRX5, IER2, CCSAP, TRIM3, SLC6A17, RGS11, SLC39A11, HMGB3, CCDC47, SDC2, CALCOCO2, UBR7, KCNK12, RERG, ZNF704, TMEM79, TMED2,
DNAJC5G, LOC93622, RET, NPEPPS, INE1, RHOBTB3, NR2F6

Low expression (294):
C8orf33, NUP42, ZC3H3, HSF1, TMEM230, CRLS1, DGAT1, BET1L, PUF60, MAF1, PANK2, ITPA, RIC8A, CYC1, PSMG4, CCDC25, RPL8, TMED1, DRD3, PABIR2, ZBTB18, EEF1E1, ZFP62, ZNF343, ZNF7,
CDS2, YTHDF2, NOP56, MTHFD2L, CUL7, COMMD5, MRPS26, KLHL2, GPCPD1, INTS9, ZFP41, MAP2K4, WDR6, POFUT1, CPSF1, GDF11, CLN8, TFB1M, SCRIB, ARRDC1-AS1, FASTKD5, SIRT3, PTPN2, VPS28, DCLK3,
SLC9A6, JRK, STK40, CHMP7, LTB4R2, SPCS3, CEP44, LYRM4, DMAC1, GTF2E2, IARS1, MIR22HG, AP5S1, CAPS2, GTF2B, MAVS, PITPNB, EXOSC4, DHX35, LOC730236, DCTD, SLC10A4, BIN3, DCP1A, AK3,
KRT3, DDRGK1, FASTKD1, COX18, SLC52A2, EPM2A, MYL6B, EIF2S2, BAG2, ZNF281, LARS2, CSNK1E, PSMF1, ZFTRAF1, PLRG1, FAM32A, VPS16, MGAT1, CTU2, HACL1, TRABD, SNRPB, MAK16, PPT2, GFUS,
MED24, TGDS, LEPROTL1, STK35, ANAPC4, PM20D2, NFKBIB, GSS, MYH13, MEOX1, C16orf95, PTDSS2, ZDHHC4, SLC35A5, TOP1MT, CLCN3, TPT1, LRRC14, SLC23A2, SHARPIN, MAPRE1, NUDT9, IFT20, EYA3, MATN4,
TTI2, HMBOX1, ARAP1, RANGRF, TMEM129, R3HCC1, TBPL1, FYRD1, SPAG7, IDH3B, PSMG2, MAB21L3, HYAL2, PRIMPOL, HSPA4, TMEM165, FBXO8, INTS10, EXTL3, ZCCHC3, SNAPC3, ZNF483, GLB1L3, CBR4, HSD17B11,
IL33, PTPRA, FRYL, LPCAT4, ELP3, TFCP2, DTWD1, AUH, UBL7, CYB5R4, CXCL11, EIF3L, SUN3, TEFM, NEK1, ANKS6, MKKS, TJAP1, DLG4, CTNNA2, MCM8, FOXD3, SLC33A2, AVEN, SH3KBP1,
CDIN1, CCDC82, KHNYN, LOC440434, C4orf54, ATG10, FNDC3A, GSC2, UQCC1, WRN, PCED1A, LOC100507462, MPI, IK, B4GALT7, BBS4, PLPP1, ADH4, NOA1, CPOX, TRMT6, MAP3K4, MTHFD1L, AFG2B, PIN1P1,
NDEL1, PSIP1, EXTL1, TP53INP2, SNRNP48, RNF151, SRI, NOP10, KEAP1, EDEM2, PTPRN, UFSP2, UBOX5, MICAL1, GLRX, RFX3, ZDBF2, IGF2BP3, PCM1, TPM4, TRMT11, PEX12, ANKRD37, VPREB1, DZIP3,
UBXN8, ANKRD33B, EFHB, SLC4A9, PRKAA1, PDIA5, GTPBP8, MATK, GPAA1, TRAF3IP2-AS1, FHIP2B, GUF1, EMC10, SNRK, DPY19L1, SMTNL2, TNFRSF17, ULBP3, AHSA2P, UTP3, SBF1, B4GALT5, RAB40A, ELP6, CCDC28A,
C1RL, TYK2, CRYBB2P1, RPL13, RNF145, CAPN3, DNM2, CBR1, SLC35B3, AKIRIN2, FIP1L1, DUS3L, RGS2, LSM10, NSFL1C, GNL2, CEP76, GPR180, ERICH1, THAP3, YWHAH, LOC100286925, ZRANB3, QSOX2, ZNF34,
SPMAP1, PUM3, MAPRE2, GLT8D1, DNAJC18, TRNAU1AP, DNTTIP1, ZNF740, AARS2, CCDC102B, SPATA24, C22orf39, ESS2, ABCC4, TBC1D1, MCMDC2, KLHL7, GABRA5, P2RY8
